Disease: developmental and epileptic encephalopathy 117
Species: Homo sapiens
Database: Rat Genome Database disease ontology annotations
Description: A developmental and epileptic encephalopathy that is characterized by global developmental delay, hypotonia, delayed walking or inability to walk, and variably impaired intellectual development with poor or absent speech and that has material basis in heterozygous mutation in the SNAP25 gene on chromosome 20p11.
Identifier: DOID:0110683
Synonyms: CMS18; congenital myasthenic syndrome 18; congenital myasthenic syndrome 18 with intellectual disability and ataxia; DEE117
Parent terms: is a autosomal dominant disease; is a physical disorder; is a developmental and epileptic encephalopathy; is a congenital myasthenic syndrome
Evidence codes: IAGP association of genotype and phenotype

Genes annotated directly (1):
- SNAP25 (synaptosome associated protein 25): IAGP from ClinVar; IAGP from OMIM; IAGP from ClinVar PMID:15044754; 4 more
